GO term: MCM complex
Species: Danio rerio
Database: Gene Ontology annotations
Description: A hexameric protein complex required for the initiation and regulation of DNA replication.
Identifier: GO:0042555
Synonyms: mini-chromosome maintenance complex
Parent terms: is a protein-containing complex
Child terms with annotated genes: MCM8-MCM9 complex (2)
Aspect: cellular component
Evidence codes: IBA biological aspect of ancestor; IEA electronic annotation; ISS sequence or structural similarity

Genes annotated directly (7):
- mcmbp (minichromosome maintenance complex binding protein): colocalizes with, ISS
- tonsl (tonsoku-like, DNA repair protein): colocalizes with, ISS
- mms22l (MMS22-like, DNA repair protein): colocalizes with, ISS
- mcm9 (minichromosome maintenance 9 homologous recombination repair factor): part of, IEA
- mcm3 (minichromosome maintenance complex component 3): part of, IEA; IBA
- mcm8 (minichromosome maintenance 8 homologous recombination repair factor): part of, IBA; IEA
- mcm2 (minichromosome maintenance complex component 2): part of, IEA; IBA
